hsa-miR-1263
Homo sapiens, Harmonizome dataset TargetScan Predicted Conserved microRNA Targets

microRNA 1263. microRNAs (miRNAs) are short (20-24 nt) non-coding RNAs that are involved in post-transcriptional regulation of gene expression in multicellular organisms by affecting both the stability and translation of mRNAs. miRNAs are transcribed by RNA polymerase II as part of capped and polyadenylated primary transcripts (pri-miRNAs) that can be either protein-coding or non-coding. The primary transcript is cleaved by the Drosha ribonuclease III enzyme to produce an approximately 70-nt stem-loop precursor miRNA (pre-miRNA), which is further cleaved by the cytoplasmic Dicer ribonuclease to generate the mature miRNA and antisense miRNA star (miRNA*) products. The mature miRNA is incorporated into a RNA-induced silencing complex (RISC), which recognizes target mRNAs through imperfect base pairing with the miRNA and most commonly results in translational inhibition or destabilization of the target mRNA. The RefSeq represents the predicted microRNA stem-loop. [provided by RefSeq, Sep 2009] (NCBI Entrez Gene Database, 100302148)

Link: http://www.targetscan.org/cgi-bin/targetscan/vert_70/targetscan.cgi?mirg=hsa-miR-1263
Set type: microRNA
Association: target gene-microRNA associations predicted using conserved miRNA seed sequences
Measurement: association by computational motif search

Genes (156):
AP3M1, ATP10A, ASAP2, CSRNP1, LRRTM1, CSGALNACT2, STX16, NAA30, ANKS1A, A1CF, LYPD1, EFNA3, ARHGEF9, UBE2G2, ZBTB26, FBXO11, CYTH3, SLK, PDGFRB, TLCD5, RASSF8, KLF4, UBAP2, POC1B-GALNT4, GALNT4,
TMEM200A, DIXDC1, KLHL29, PPP2R2C, ZNF84, C11orf87, RPS6KA3, ZNF710, GNPDA1, SLC38A2, FBXO28, PPIP5K2, USP8, RBBP4, POP4, UQCRB, PHLDB1, CREB5, NAA15, KDR, ST8SIA4, SRSF3, CHD7, CHSY3, MAP3K2,
ZMAT3, HNRNPA3, ENOSF1, NEK7, PRRC2C, NFATC1, RCC2, TRIM9, BRWD1, TMEM150A, SLC25A26, FZD4, CDH2, PDE8B, PTAR1, WDR44, PPP1R2, EBF2, CUL2, PAFAH1B1, UBP1, PCDH9, SLC5A3, ADAM12, E2F3,
TMEM179B, SMAD7, PHLDA1, ZNF217, CSMD2, STK40, PLAGL1, PPFIA4, RAB27B, ZEB2, FGFR1, ARPP21, ABCE1, RNF169, ZFHX4, MEGF9, ESYT2, SGTB, ARHGAP5, DYRK1B, ARHGAP24, OGDHL, UBE2G1, ZFHX3, HDX,
ARHGEF2, GPR180, ATP8B2, MPP3, STYX, RAB11A, HR, ZIC1, SCYL3, XRN1, MDGA1, SNAP91, INSYN2A, ZNRF2, TMOD2, SNX16, ZMYM2, TTC14, RLIM, PRKAA2, MID1, GOLGA1, RALY, PLXNA4, SLC20A2,
CREBRF, DICER1, RICTOR, SPECC1L, SP1, MBNL2, SPTY2D1, BCL7A, NOTCH3, ZBTB4, STK38L, NR3C1, HECW2, DYRK1A, GGACT, TADA2B, PTGFRN, BAHD1, KCTD12, RAP2B, LGALSL, SH3BGRL2, TANC2, SPOPL, LRATD2,
CREBZF, ZDHHC21, ZNF148, ADCY1, SPOCK1, MKLN1
